Churc1
Mus musculus, miEAA, miRTarBase mature

microRNAs (6):
mmu-miR-717 mmu-miR-674-5p mmu-miR-509-5p mmu-miR-3473d mmu-miR-544-5p mmu-miR-3097-3p
